Organism: Mus musculus
Source: miEAA, miRWalk GO mature

microRNAs (3):
mmu-miR-124-3p, mmu-miR-136-5p, mmu-miR-324-3p

microRNA set: GO0001835 blastocyst hatching
